Organism: Rattus norvegicus
Source: miEAA, GO Annotations indirect mature

microRNAs (2):
rno-miR-24-3p, rno-miR-290

microRNA set: phosphatidylinositol-4-phosphate binding (GO:0070273)
